Organism: Bos taurus
Source: Gene Ontology annotations
Aspect: molecular function
Evidence codes: IEA electronic annotation; ISS sequence or structural similarity

Genes annotated directly (3):
- CIDEC (cell death inducing DFFA like effector c): enables, ISS
- MICALL1 (MICAL like 1): enables, ISS
- UQCC3 (ubiquinol-cytochrome c reductase complex assembly factor 3): enables, ISS; IEA

Genes annotated directly: enables, IEA (10):
- MAPKAP1 (MAPK associated protein 1)
- RAPGEF6 (Rap guanine nucleotide exchange factor 6)
- CIDEA (cell death inducing DFFA like effector a)
- SMPD3 (sphingomyelin phosphodiesterase 3)
- MARK1 (microtubule affinity regulating kinase 1)
- PITPNC1 (phosphatidylinositol transfer protein cytoplasmic 1)
- GSDMD (gasdermin D)
- JPH2 (junctophilin 2)
- COMMD1 (copper metabolism domain containing 1)
- DEPTOR (DEP domain containing MTOR interacting protein)

GO term: phosphatidic acid binding
Binding to phosphatidic acid, any of a class of glycerol phosphate in which both the remaining hydroxyl groups of the glycerol moiety are esterified with fatty acids.
Identifier: GO:0070300
Synonyms: phosphatidate binding
Parent terms: is a phospholipid binding; is a anion binding
